# BAZ2B (bromodomain adjacent to zinc finger domain 2B)

Organism: Homo sapiens
Source: ChEA3, Enrichr query co-occurrence library
Content: the 300 genes that most often appear with the factor in gene lists submitted for enrichment analysis

Co-occurring genes (298):
NCOA3, JMJD1C, CHD6, CHD9, COLEC11, ATRX, ARID5B, DST, KMT2C, PHIP, HOOK2, CTDSP2, NIPBL, MACF1, TCF7L2, LPP, ANKRD12, KLHL24, ZNF292, ZFHX3, ABCA1, TXNIP, PNISR, NFIB, LRIG1,
ZBTB20, PXDN, BPTF, MBNL1, BBX, TNRC6B, AKAP9, TET2, EGR1, NRIP1, MYCBP2, PRRC2C, LCOR, AKAP13, BMPR2, AHNAK, CHD2, CHD7, POLR1G, BCLAF1, PDPK1, FRYL, PIGU, PRKCSH, NFAT5,
TRPS1, CEP350, SYNE2, ARID4B, WNK1, ANK3, WDFY3, BHLHE40, MBD1, NKTR, ERBIN, ZEB2, CBLB, PIK3R1, WSB1, FOXP1, JARID2, KDM5B, ADD3, FOS, BRWD1, PCMTD1, CELF2, NFIA, MAP4K4,
HOOK1, KTN1, NCOA2, NAV2, AURKB, MEF2C, UTRN, CCNG2, SGK1, PHF3, ZMIZ1, SORL1, CREBRF, IGF1R, VCAN, HOOK3, ATXN1, PHF21A, TRAF3, DMTF1, KMT2E, SOX4, REV3L, ARID4A, GOLGB1,
KAT6B, SLC38A2, PBX1, FLNB, ASH1L, DPYSL2, RERE, RABGAP1L, ZMYND8, SERPINB8, EFNA2, HHAT, NCOA1, ZFP36L1, CCDC88A, ARID1B, SMARCA2, ITPR1, ARRDC3, DDR2, CPEB4, MED13L, BTG1, RB1CC1, BAZ1A,
ITPR2, BIRC6, MCM2, LYST, EP300, CREBBP, NLRP6, MBNL2, DUSP12, AFF4, BTG2, HNRNPU, TCF12, PPP1R12A, XRN1, SCAF11, BCL6, VIM, LUC7L3, SETD2, OGT, TRIO, AFF1, VPS13C, RICTOR,
KIF1B, KMT2A, CDK6, ATF7IP, INSL6, RORA, CFLAR, PPP1R9A, ROCK1, IL6ST, CHD1, PSD3, ARID2, ARID1A, DDIT4, SREK1, NR3C1, JUN, SPAG9, ZFP36L2, HBP1, ZNF638, RBM25, FN1, ABLIM1,
EPRS1, KIAA1217, FNDC3A, MTUS1, PTEN, ATOSA, MEIS2, ATP8A1, HERC1, MGAM, SYNE1, NBEA, ZMYM2, DICER1, APC, CD44, HIF1A, USP34, GNPDA1, ITM2C, SVIL, TRIM2, CREB1, HECA, CCNT2,
RSF1, NF1, KLF6, FRMD4B, MED13, FOXN3, ITGA6, PTPN13, OXR1, RFX3, ATM, NCOA7, DUSP6, NCOR1, MYO6, ATP2B1, OSBPL8, RBM39, EPHA4, FNDC3B, ARHGAP21, SSH2, SMG1, PIK3C2A, TAOK1,
AUTS2, TANC1, UBN2, FRY, CDK19, RREB1, STAG2, CUX1, GOLGA4, RAPGEF2, DAAM1, PLPPR3, DMXL2, HIVEP2, ATAD2B, LRRFIP1, FRMD4A, THBS1, FAT1, MYO5A, DMXL1, SF3B1, BCL11A, ROCK2, ARHGAP26,
CADPS2, IRS2, TRIP12, ASAP1, EEA1, TRIM33, DLEC1, ITGAV, ZFC3H1, SATB1, TLE4, SETBP1, CELSR1, PTPRD, TNRC6A, MARCKS, SLC4A7, PDE4D, CENPF, IQGAP1, CDC42BPA, CAMK2D, PKN2, HNRNPA2B1, IQGAP2,
IGF2R, CEMIP2, PRNP, TUT4, ID3, SORBS2, KIDINS220, TPR, ARHGAP5, TSC22D1, ANKRD44, RGS2, NIN, DOCK9, APP, OGA, PGAP1, SULF2, SIPA1L2, IVNS1ABP, ARGLU1, TANC2, BOD1L1
